Organism: Mus musculus
Source: TFLink, small-scale evidence

Targets (33):
- Cdkn2a (cyclin dependent kinase inhibitor 2A): inferred by curator [TRRUST]; PMID 16869767, 29087512
- Mcm5 (minichromosome maintenance complex component 5): inferred by curator [TRRUST]; PMID 29087512, 24038359
- Adh7 (alcohol dehydrogenase 7 (class IV), mu or sigma polypeptide): inferred by curator [TRED]; PMID 17202159
- S100a9 (S100 calcium binding protein A9 (calgranulin B)): inferred by curator [TRED]; PMID 17202159
- Rcc1 (regulator of chromosome condensation 1): inferred by curator [TRED]; PMID 17202159
- Rel (Rel proto-oncogene, NFKB subunit): inferred by curator [TRED]; PMID 17202159
- Mc2r (melanocortin 2 receptor): inferred by curator [TRED]; PMID 17202159
- Chmp7 (charged multivesicular body protein 7): inferred by curator [TRED]; PMID 17202159
- Vmn1r42 (vomeronasal 1 receptor 42): inferred by curator [TRED]; PMID 17202159
- Vmn1r40 (vomeronasal 1 receptor 40): inferred by curator [TRED]; PMID 17202159
- Zfp169 (zinc finger protein 169): inferred by curator [TRED]; PMID 17202159
- Fzd1 (frizzled class receptor 1): inferred by curator [TRED]; PMID 17202159
- Crim1 (cysteine rich transmembrane BMP regulator 1): inferred by curator [TRED]; PMID 17202159
- Vmn1r53 (vomeronasal 1 receptor 53): inferred by curator [TRED]; PMID 17202159
- Cldn9 (claudin 9): inferred by curator [TRED]; PMID 17202159
- Or1ad6 (olfactory receptor family 1 subfamily AD member 6): inferred by curator [TRED]; PMID 17202159
- Lactb2 (lactamase, beta 2): inferred by curator [TRED]; PMID 17202159
- Dync1li2 (dynein, cytoplasmic 1 light intermediate chain 2): inferred by curator [TRED]; PMID 17202159
- Vmn1r229 (vomeronasal 1 receptor 229): inferred by curator [TRED]; PMID 17202159
- Sst (somatostatin): inferred by curator [TRED]; PMID 17202159
- Or8i2 (olfactory receptor family 8 subfamily I member 2): inferred by curator [TRED]; PMID 17202159
- Ece1 (endothelin converting enzyme 1): inferred by curator [TRRUST]; PMID 19752322, 29087512
- Or6c65 (olfactory receptor family 6 subfamily C member 65): inferred by curator [TRED]; PMID 17202159
- Chek1 (checkpoint kinase 1): inferred by curator [TRRUST]; PMID 29087512, 24038359
- Slc25a48 (solute carrier family 25, member 48): inferred by curator [TRED]; PMID 17202159
- Fgfr2 (fibroblast growth factor receptor 2): inferred by curator [TRRUST]; PMID 29087512, 12944911
- Myl2 (myosin, light polypeptide 2, regulatory, cardiac, slow): inferred by curator [TRED]; PMID 17202159
- Fbxl21 (F-box and leucine-rich repeat protein 21): inferred by curator [TRED]; PMID 17202159
- Lrrc25 (leucine rich repeat containing 25): inferred by curator [TRED]; PMID 17202159
- Kif21b (kinesin family member 21B): inferred by curator [TRED]; PMID 17202159
- Arl14 (ADP-ribosylation factor-like 14): inferred by curator [TRED]; PMID 17202159
- Tgfbi (transforming growth factor, beta induced): inferred by curator [TRED]; PMID 17202159
- Rabggtb (Rab geranylgeranyl transferase, b subunit): inferred by curator [TRED]; PMID 17202159

Transcription factor: E2f2 (E2F transcription factor 2)
